Compound: Rottlerin
Species: Homo sapiens
Database: DSigDB
Evidence: kinase inhibitor profiling, MRC panel

Targets (12):
- AKT2 (AKT serine/threonine kinase 2): 11.0% of control activity at 20.00uM
- CHEK2 (checkpoint kinase 2): 11.0% of control activity at 10.00uM; 6.0% of control activity at 20.00uM
- DYRK1A (dual specificity tyrosine phosphorylation regulated kinase 1A): 13.0% of control activity at 20.00uM
- DYRK3 (dual specificity tyrosine phosphorylation regulated kinase 3): 5.0% of control activity at 20.00uM
- IKBKB (inhibitor of nuclear factor kappa B kinase subunit beta): 13.0% of control activity at 20.00uM
- MAPKAPK2 (MAPK activated protein kinase 2): 8.0% of control activity at 20.00uM
- MAPKAPK3 (MAPK activated protein kinase 3): 4.0% of control activity at 20.00uM
- MAPKAPK5 (MAPK activated protein kinase 5): 0.0% of control activity at 20.00uM
- MYLK (myosin light chain kinase): 15.0% of control activity at 20.00uM
- PIM3 (Pim-3 proto-oncogene, serine/threonine kinase): 14.0% of control activity at 10.00uM; 3.0% of control activity at 20.00uM
- PRKACA (protein kinase cAMP-activated catalytic subunit alpha): 3.0% of control activity at 20.00uM
- SRPK1 (SRSF protein kinase 1): 6.0% of control activity at 10.00uM; 9.0% of control activity at 20.00uM
